# myopathy, proximal, and ophthalmoplegia

Organism: Homo sapiens
Source: GenCC gene-disease validity submissions

Genes (1):
- MYH2 (myosin heavy chain 2): strong (semidominant, Ambry Genetics); moderate (autosomal dominant, ClinGen) PMID:7545970 PMID:11114175; definitive (autosomal recessive, ClinGen) PMID:7545970 PMID:16130113; strong (autosomal recessive, Labcorp Genetics (formerly Invitae)) PMID:15548556 PMID:20418530; 4 more

Identifier: MONDO:0011577
